# furin inhibitor peptide

Organism: Homo sapiens
Source: Probes & Drugs

Targets (5):
- FURIN (furin, paired basic amino acid cleaving enzyme): inhibitor; biochemical pActivity 7.64
- PCSK4 (proprotein convertase subtilisin/kexin type 4): inhibitor; biochemical pActivity 6.36
- PCSK5 (proprotein convertase subtilisin/kexin type 5): inhibitor; biochemical pActivity 6.63
- PCSK6 (proprotein convertase subtilisin/kexin type 6): inhibitor; biochemical pActivity 6.79
- PCSK7 (proprotein convertase subtilisin/kexin type 7): inhibitor; biochemical pActivity 6.82
